Pathway: TSLP
Species: Homo sapiens
Database: NetPath, ConsensusPathDB

Genes (21):
- AKT1 (AKT serine/threonine kinase 1)
- RELB (RELB proto-oncogene, NF-kB subunit)
- STAT3 (signal transducer and activator of transcription 3)
- NFKBIA (NFKB inhibitor alpha)
- STAT6 (signal transducer and activator of transcription 6)
- MAPK9 (mitogen-activated protein kinase 9)
- MAP2K1 (mitogen-activated protein kinase kinase 1)
- RELA (RELA proto-oncogene, NF-kB subunit)
- JAK2 (Janus kinase 2)
- MAPK1 (mitogen-activated protein kinase 1)
- STAT5B (signal transducer and activator of transcription 5B)
- MAPK8 (mitogen-activated protein kinase 8)
- NFKB2 (nuclear factor kappa B subunit 2)
- NFKB1 (nuclear factor kappa B subunit 1)
- MAPK3 (mitogen-activated protein kinase 3)
- MAPK14 (mitogen-activated protein kinase 14)
- STAT1 (signal transducer and activator of transcription 1)
- EIF4E (eukaryotic translation initiation factor 4E)
- STAT4 (signal transducer and activator of transcription 4)
- STAT5A (signal transducer and activator of transcription 5A)
- JAK1 (Janus kinase 1)
